Organism: Mus musculus
Source: Mouse Genome Informatics, Mammalian Phenotype annotations of single-gene genotypes

Genes whose perturbation gives this phenotype (27):
- Spin4 (spindlin family, member 4): Spin4<em1Jbn>/Y PMID:36927955
- Col2a1 (collagen, type II, alpha 1): Col2a1<Rgsc856>/Col2a1<+> PMID:21538020; Col2a1<Rgsc856>/Col2a1<Rgsc856> PMID:21538020; Col2a1<tm1Dshh>/Col2a1<tm1Dshh> PMID:24475193
- Cav1 (caveolin 1, caveolae protein): Cav1<tm1Mls>/Cav1<tm1Mls> PMID:16995819
- Phospho1 (phosphatase, orphan 1): Phospho1<m1Jlm>/Phospho1<m1Jlm> PMID:20684022
- Comp (cartilage oligomeric matrix protein): Comp<tm2.1Mbri>/Comp<tm2.1Mbri> PMID:22006726
- Papss2 (3'-phosphoadenosine 5'-phosphosulfate synthase 2): Papss2<bm>/Papss2<bm> PMID:858816
- Nacc1 (nucleus accumbens associated 1, BEN and BTB (POZ) domain containing): Nacc1<tm1.1Jlwa>/Nacc1<tm1.1Jlwa> PMID:23922682; Nacc1<tm1.1Jlwa>/Nacc1<+> PMID:23922682
- Flnb (filamin, beta): Flnb<tm1Vshn>/Flnb<tm1Vshn> PMID:17510210
- Wnt9a (WNT family member 9A): Wnt9a<tm1.1Chha>/Wnt9a<tm1.1Chha> PMID:16818445; Wnt9a<tm2Chha>/Wnt9a<tm2Chha> PMID:16818445
- Ccn2 (cellular communication network factor 2): Ccn2<tm1Kml>/Ccn2<tm1Kml> PMID:12736220
- Derl2 (Der1-like domain family, member 2): Derl2<tm1.2Hpl>/Derl2<tm1.2Hpl> PMID:21220515
- Evc2 (EvC ciliary complex subunit 2): Evc2<tm1.1Vlrp>/Evc2<tm1.1Vlrp> PMID:23026747
- Nudt7 (nudix hydrolase 7): Nudt7<em1Ejj>/Nudt7<em1Ejj> PMID:30143643
- Col27a1 (collagen, type XXVII, alpha 1): Col27a1<tm1.2Rpbh>/Col27a1<tm1.2Rpbh> PMID:22206015
- Thra (thyroid hormone receptor alpha): Thra<tm2Jas>/Thra<tm2Jas> PMID:17065405
- Sfrp2 (secreted frizzled-related protein 2): Sfrp2<tm1.1Brle>/Sfrp2<tm1.1Brle> PMID:18446812
- Mir140 (microRNA 140): Mir140<tm1.1Asah>/Mir140<tm1.1Asah> PMID:20466812
- Fgfr3 (fibroblast growth factor receptor 3): Fgfr3<tm6Cxd>/Fgfr3<tm6Cxd> PMID:20582225
- Esr1 (estrogen receptor 1 (alpha)): Esr1<tm1Ksk>/Esr1<tm1Ksk> PMID:14753739
- Mia3 (MIA SH3 domain ER export factor 3): Mia3<tm1Lex>/Mia3<tm1Lex> PMID:21606205
- Phex (phosphate regulating endopeptidase homolog, X-linked): Phex<Hyp>/? PMID:15976027
- Cant1 (calcium activated nucleotidase 1): Cant1<tm1.2Aros>/Cant1<tm1.2Aros> PMID:30439444
- Nlrp3 (NLR family, pyrin domain containing 3): Nlrp3<tm3.1Hhf>/Nlrp3<+> PMID:22558291
- Trip11 (thyroid hormone receptor interactor 11): Trip11<m1Mawa>/Trip11<m1Mawa> PMID:20089971
- Thrb (thyroid hormone receptor beta): Thrb<tm1Olc>/Thrb<tm1Olc> PMID:17065405
- Spon1 (spondin 1, (f-spondin) extracellular matrix protein): Spon1<tm1Gdpa>/Spon1<tm1Gdpa> PMID:24875054
- Glg1 (golgi apparatus protein 1): Glg1<tm1Brle>/Glg1<tm1Brle> PMID:20530870

Further genes annotated to more specific terms (15):
- Pbx1 (pre B cell leukemia homeobox 1)
- Edil3 (EGF-like repeats and discoidin I-like domains 3)
- Kdm6b (KDM1 lysine (K)-specific demethylase 6B)
- Ihh (Indian hedgehog)
- Sostdc1 (sclerostin domain containing 1)
- Tns3 (tensin 3)
- Gpc6 (glypican 6)
- Col9a1 (collagen, type IX, alpha 1)
- Enpp1 (ectonucleotide pyrophosphatase/phosphodiesterase 1)
- Shh (sonic hedgehog signaling molecule)
- Hspg2 (perlecan (heparan sulfate proteoglycan 2))
- Wdr4 (WD repeat domain 4)
- Matn3 (matrilin 3)
- Pthlh (parathyroid hormone-like peptide)
- Scube2 (signal peptide, CUB domain, EGF-like 2)

Phenotype: abnormal chondrocyte physiology
any functional anomaly of a polymorphic cell that forms cartilage
Identifier: MP:0009780
Parent terms: is a abnormal cartilage physiology
Child terms with annotated genes: abnormal chondrocyte proliferation (20); abnormal chondrocyte apoptosis (8)
